Gene set: PMC9691391-7945884.f3.pdf-90-ENSG00000250571 GLI4
Species: Homo sapiens
Database: Enrichr library Rummagene transcription factors
Study: PMC9691391
Set type: gene sets mined from supplementary tables of open-access papers
Resource: https://rummagene.com/

Genes (45):
- ACY1 (aminoacylase 1)
- AFF1 (ALF transcription elongation factor 1)
- ANAPC2 (anaphase promoting complex subunit 2)
- ANXA9 (annexin A9)
- B4GALT3 (beta-1,4-galactosyltransferase 3)
- BCAP31 (B cell receptor associated protein 31)
- CYBB (cytochrome b-245 beta chain)
- DISP2 (dispatched RND transporter family member 2)
- ECHDC2 (enoyl-CoA hydratase domain containing 2)
- EXTL2 (exostosin like glycosyltransferase 2)
- GPR173 (G protein-coupled receptor 173)
- GTF3C1 (general transcription factor IIIC subunit 1)
- IFT122 (intraflagellar transport 122)
- KLHL8 (kelch like family member 8)
- KMT2B (lysine methyltransferase 2B)
- LANCL3 (LanC like family member 3)
- LINGO2 (leucine rich repeat and Ig domain containing 2)
- LRRC32 (leucine rich repeat containing 32)
- MALSU1 (mitochondrial assembly of ribosomal large subunit 1)
- MAP3K11 (mitogen-activated protein kinase kinase kinase 11)
- MAP3K7 (mitogen-activated protein kinase kinase kinase 7)
- MTFP1 (mitochondrial fission process 1)
- MTM1 (myotubularin 1)
- MYDGF (myeloid derived growth factor)
- MZT2A (mitotic spindle organizing protein 2A)
- MZT2B (mitotic spindle organizing protein 2B)
- NADK2 (NAD kinase 2, mitochondrial)
- NUDT17 (nudix hydrolase 17)
- OSBPL6 (oxysterol binding protein like 6)
- PDXP (pyridoxal phosphatase)
- PKDCC (protein kinase domain containing, cytoplasmic)
- PSD3 (pleckstrin and Sec7 domain containing 3)
- PTPN21 (protein tyrosine phosphatase non-receptor type 21)
- SERINC1 (serine incorporator 1)
- SEZ6L2 (seizure related 6 homolog like 2)
- SLC25A11 (solute carrier family 25 member 11)
- SLC39A1 (solute carrier family 39 member 1)
- TAF10 (TATA-box binding protein associated factor 10)
- TAF8 (TATA-box binding protein associated factor 8)
- THOC6 (THO complex subunit 6)
- TLCD3A (TLC domain containing 3A)
- TNRC6B (trinucleotide repeat containing adaptor 6B)
- TPPP (tubulin polymerization promoting protein)
- UNC93B1 (unc-93B1 regulator of TLR signaling)
- ZNF846 (zinc finger protein 846)
